Organism: Mus musculus (genes given as human orthologs)
Source: Harmonizome dataset Allen Brain Atlas Adult Mouse Brain Tissue Gene Expression Profiles
Set type: tissue
Association: gene-tissue associations by differential expression of gene across tissues
Measurement: gene expression by in situ hybridization

High expression (500):
GNB4, OPRK1, PRSS12, HS3ST2, B3GNT2, RTN1, LNX1, GNG2, GBP5, LRRIQ1, GPR155, CYLD, ADD1, TMEM247, LRFN2, WARS2, IGSF21, IFNK, SDK1, ADAM10, TXNDC15, CACNB1, PDE7B, CLRN1, PON3,
SYNDIG1L, KREMEN1, PJA2, INTS7, GRINA, MICU1, SSBP3, ASIC4, PKN1, VIPAS39, RMND5B, TMC2, INSIG2, NPEPL1, CASK, HACE1, GPATCH1, RTN4RL2, SLC35F3, BMP8A, CTCF, P4HA1, GPR21, INS, RECQL4,
ANKRA2, GAS2L3, GCNT2, GNAO1, KRT80, GALNT14, SERINC4, MUC20, COCH, LRRK2, KCNK2, JCAD, B3GALT2, XKR7, GALNT2, BLZF1, MLF2, PPP1CA, TPD52, GXYLT2, SHB, GPD2, INSYN1, RARB, GMEB1,
KAT2A, PIH1D1, ISLR2, ADORA2B, DLGAP3, BMP3, ATOH8, AP3S1, CYB5A, GIPR, FAR1, SPPL2C, PDRG1, WSB2, ITGA7, KCNMB4, LSM14B, NANOS2, GNB5, SDK2, SLC25A14, TP53INP1, SEMA4B, SAMD7, GPR158,
STK32C, PTPRU, SF3B5, PPFIA3, STXBP5, PRPF39, TMBIM4, SREBF2, COL20A1, NGEF, NTNG2, NPTX1, WNT11, LRRN4, C12orf71, PSMB10, MMADHC, TNFRSF8, CDPF1, SLC41A2, DUT, PHF14, TRPV2, DNAH14, EPN2,
IVNS1ABP, PADI3, NT5C, OCRL, ACVR1C, ITGA5, TRAF4, RPS6KA5, VOPP1, AMZ1, PPP1R35, DUS4L, CWH43, PIK3R5, CAV2, SYT12, CIT, CALN1, DYNLT5, CSNK2A1, SMPD3, RUNX2, TPM3, KIAA1217, RNF151,
GFRA2, NDFIP2, TFEC, ANKEF1, TECRL, TLE4, OTC, SH3GL3, CMKLR1, SLITRK5, CD47, ABI2, COPS8, NFYA, PDGFA, SATB2, FOXN4, FBXL3, MED22, PAX4, RASD2, OR11L1, OR56A3, RNF138, ACTN1,
CIBAR1, DDX19B, CDH13, TCTN3, ACAP3, MTPN, ZSWIM6, PROKR1, NTRK3, TRPM1, OR7C1, PPP4R2, LRRC66, DMXL2, NPHP4, CCL21, NMT1, PDIA5, FANCD2, PPP1R12A, RGS12, PRADC1, PHACTR1, SAMD4B, ARHGAP25,
SH2D5, CHST11, AHRR, TMEM50A, LRRC14B, GIMAP8, LDAF1, KLF9, LYPLA2, SCYL3, WDR4, CLDN17, SLX4, GPRIN3, SPIB, CHST6, VPS8, RRM2, PDLIM1, ARHGEF9, PIWIL1, ANKZF1, BRPF3, MBD2, PRKAG1,
YPEL3, TBR1, OR11H6, DOK5, STK26, OAZ3, GSTK1, ZNF777, KIAA0319, MALSU1, RAB3IP, RALY, LPCAT4, OLA1, ERCC1, TOGARAM2, ZNF366, CCKBR, RUNX3, POF1B, ATP5MF-PTCD1, EI24, RNF167, SERINC2, NDST1,
POPDC3, HGFAC, SYNJ1, PNLIPRP2, CLIC5, TYROBP, MYRIP, GSG1L, PIGW, PPP2R2A, TBCCD1, CEBPD, SERPINA9, NETO2, RASGRP2, TCF23, BACE1, FBXL16, ACVRL1, ACKR3, SPTLC3, DRD1, TWIST1, BAG5, TPPP2,
ROM1, RASGEF1A, CD4, DOCK3, PKDREJ, SLC25A44, RTN4, PPP6R1, GPR20, TCAF1, RGS9, NDUFC2, PADI1, ECD, MYOG, VPS29, PRRC1, FAM120C, SH3RF2, SORBS2, ATP2B1, NAPA, FOXH1, DACH1, SUCLG2,
PSD, INO80, GLYCTK, CRK, MYCT1, PRSS38, KCNMB3, FHL2, CDIPT, AFG1L, PCLAF, DOLPP1, TLX2, PDPK1, SYNPR, CNIH4, TFDP1, NBEA, ENTPD5, GIT1, SAMD15, L3MBTL3, APEX2, RGS20, BRD7,
RAB26, ERICH6, RXFP1, ACTL6B, XKR5, AFG3L2, ACKR2, CIPC, POLA2, ARPC3, STRN, RBSN, FER, DNTTIP2, TBC1D8, CHST1, OPN1SW, PRKCI, CWC25, MARK3, ADAD1, HTR2A, RAP2A, VRK1, TRIM35,
FYRD1, LPL, POLR2K, ORMDL2, PTGS1, TBC1D24, KIAA1191, MAPK11, TMEM121B, POU2F2, ELFN2, MAPK14, ARG2, FBXO45, TMEM231, GAPVD1, PTK2, CTNNA1, RDH16, AOPEP, MED20, SGTB, GHDC, AKAP6, PDE1A,
HOXC11, PRRT3, LRRN4CL, ZNF281, HMGCR, HOXD13, PKD1L1, CATSPERB, PLXNA2, ATP2B2, SCN2A, EPHB6, STMN1, CYP2C9, HSBP1, ATXN7L3B, CLSPN, PIBF1, CCNG2, RIMBP2, PRKCE, NPM2, KCTD10, CPLX3, AFF3,
DISC1, ZBTB10, PTPRN, POMK, GNAL, RPL21, COL24A1, KLHL2, RCCD1, PRX, AKIRIN1, CAB39, RHOT2, CPNE4, SEMA4F, UPK1A, CHMP1B, RSPO2, UTP25, CBY3, PPP3R1, WNT10A, PPME1, THAP11, PABPN1L,
CYBA, TTC7A, LMBRD2, IRF2BP1, FNTB, CPB1, MARCHF6, POLR2E, MAPK1, GPR6, FBXO42, VPS13A, DUSP3, E2F7, FIMP1, MED10, TSGA13, NUDT14, PCDHGB1, ZNF469, KISS1, C10orf90, RAC1, S100A5, CDK9,
GPD1, RGS7BP, BBIP1, CCR10, OR2T8, SLC30A4, MICAL1, CABP5, NPHS1, TESC, ILF2, MTARC2, GRIK5, RBKS, SQOR, TACR1, ETV5, ACTN4, ADORA2A, TRPM8, BCR, UBALD2, GABRB3, EMC2, GJB4,
CPA5, PSPH, IRF5, ARFGEF1, CELF5, ENC1, SPIRE1, ZNF668, ZBTB37, SAMD12, A1CF, LCMT1, SMIM24, FOXO1, SENP2, SUMO3, HMG20A, MAN2B1, RGS11, JAZF1, IER3, ACER1, FHIP1B, DENND4A, CAP1

Low expression (521):
MASP2, UPK1B, TMEM145, SECTM1, SMOC1, TMPRSS11F, SPTSSB, SERP1, C19orf38, SULT6B1, TESPA1, SGCG, STX18, KDF1, RERE, ANO2, KNDC1, CAMK2D, CCDC92, CREB3L1, PPIB, VAMP1, FAU, XAB2, P3H2,
PACSIN2, ZBTB49, TMEM225, CHTF18, NLRP3, BEX3, SLC2A4, MOGAT1, IVD, POU2AF3, TSPAN8, GTPBP10, PIP4P1, SLC16A3, PIGG, CACFD1, TTC38, TTC4, TMEM106C, EPO, PAFAH1B3, HAL, PDE6B, HORMAD1, RPS7,
MAP3K20, ORAI1, OR10C1, DPYSL2, TMEM41A, PRRX2, TINAGL1, FTCD, MFSD6L, SLC29A4, ABHD11, SLC47A1, C5orf46, TRMT1L, MAP3K10, TIFA, SREBF1, TEX26, ZNF608, ITGA2, LCP2, NUDT4, FAM168B, CFD, MAGED2,
TMX1, CLDN4, HDC, DISP2, AHCYL2, ZXDC, NAGA, PARVA, TFCP2, CDC7, SFRP2, UNC13C, CRLF2, PCCA, PDIA6, ARHGAP6, SLC13A3, CLCC1, C2, TST, LGALS3BP, SLC23A3, CAMP, PIERCE2, TIMP2,
VWA5A, ADCYAP1, ZNF726, TIE1, IL27RA, ALPK3, DNAJC27, PAH, ITGB5, KAT5, OR51E1, RING1, TBC1D25, VCP, CDH23, SPARCL1, MROH7, TRAF5, MXRA8, SLC17A2, MAVS, SYTL3, EDN3, GPRC5B, OR52L1,
ZNF24, ZCRB1, RBP1, PFKL, GAST, IQSEC1, GGACT, GJB6, ODF2L, TUBE1, GLB1L3, P2RX5, LNPEP, IRS2, SLC5A2, STAT3, NDRG3, LHX5, PODXL2, TOB2, ACSM4, CD84, VPS35L, SCARB1, TRIM56,
ARHGAP12, TRMU, TREML2, FGG, PREX2, TMX4, MRAP2, MTM1, PLCE1, FCHSD2, OR1J1, FNBP1, TEX11, NUBPL, NR2E3, TNRC6A, KCNJ16, WDR31, SLC22A12, PRUNE2, OR13J1, RIT2, SLC25A10, PIEZO1, HCN4,
MCC, DYNC2H1, PHF2, DLX2, NBEAL2, PRXL2B, DDX55, ZFP91, CARMIL3, FAM193A, FGD1, ZNF467, ADPGK, SPECC1, P2RX6, PIGT, OASL, GFAP, SP1, GOLGA5, ODF2, SHC1, CMAS, SLC38A2, ATP13A2,
BTBD3, SPARC, PGGT1B, PRPF38B, SMG1, DMRT3, ANKRD33, RANBP10, MTHFD1, C16orf54, WDR5B, HERC3, YARS1, WNT2B, UGT3A1, N4BP2, VARS1, PPIH, FGF8, SLC26A5, DDX47, CLIC3, NRXN1, SLC43A1, NPR1,
PGGHG, ATP6V1B2, MC3R, SMTN, TES, TSPAN6, CDHR4, STON2, LRRD1, VPS26C, FGD6, SLC18A2, SPIC, KDM2B, ZNF263, SULT1C3, MIER1, CIZ1, BICC1, HOXC9, PIK3CA, DNAJC24, KCTD8, MAPK15, PRKAG3,
AGO3, BLOC1S4, FBXO24, RFT1, MAP3K4, STIP1, ADCY8, LAPTM4A, DGCR2, PDK4, PRKN, PDIK1L, SIL1, TMEM35A, ARL5A, CACHD1, TMEM252, RNF212, FBXO17, ZNF182, HHAT, CDKN3, SELL, ATP1B2, CEP41,
HYLS1, AAAS, ELL3, PMM1, NIPAL1, AGBL1, KIF2C, CDK20, CADPS, EPCIP, LOC728392, YPEL4, ANTKMT, FBXL4, USP40, TOM1L2, UTF1, ETNPPL, KCNH2, BEND6, CRYGN, BRD8, ST8SIA1, NEFH, PNPLA3,
ATP5PF, UBASH3A, PLCXD2, TMEM14C, HDAC9, PIM3, ALDH9A1, DNAH7, LYSMD3, PLEKHA8, FBXO41, UCK1, KCNIP1, FAM89B, MTHFD1L, CABYR, TPCN2, GUCY2F, TRIM25, DENND1B, STMN2, CLUH, LCT, ACRV1, RAB3GAP2,
CPLANE1, GABRA2, LIG3, KLC4, GULP1, DMTF1, TTC34, ZNF566, PEG10, SMC1A, LMX1B, KLF2, TEAD1, FN1, CCL25, CLRN3, RPGR, SLC39A12, CUBN, TP73, NDOR1, HEMK1, NDN, ANKRD6, PHLDA1,
ASB6, PYGB, ZFYVE26, NEU2, SMPD2, FRRS1, NECTIN1, RASSF4, ZBTB7B, IGF2, CDH22, WNT6, AMACR, SLC39A13, CLHC1, LMBR1L, WNK1, MLC1, MACROH2A2, VSX2, IDH2, GJA1, SLC15A5, SHD, TARS1,
KLC1, CD48, STAT1, C5, ELAVL3, PGBDF, DNAH11, MT-ND3, PRXL2A, D2HGDH, PPP1R3B, PLA2G12A, S100A3, MFSD2A, IZUMO3, DDX60, TLCD3B, ITGA6, EIF1B, FGF21, DRAP1, KCNH8, PLA2G7, MAP6, MMP15,
SERPINF1, TTR, HSPG2, CPSF2, GLI1, UCP2, ZFP30, LPIN1, SLC39A14, IL17RB, CBLN4, SLC34A1, COX7A1, BAIAP2L1, WNT7A, SSH3, UGT2A3, STON1, SERINC5, FBXL13, NR1H3, DAAM2, CMTM8, FLT1, RUSF1,
SDC4, ARMH1, VEGFB, FBXO44, PLCD1, PDE1C, NDUFAF7, DEPDC7, MID1, RPS25, BCAN, ERICH6B, CEP70, ODF4, CUL4B, KIAA0040, AQP4, COPG2, PTPRCAP, CHPT1, MGMT, ARL14, RARRES2, SLC25A34, ATP1A2,
LAMP1, CD3G, IL1R2, EPB41L5, CEP120, RTEL1, JUN, USP8, HENMT1, NUDCD2, SETD1A, PRKRA, COPS5, SLC4A1, STYXL1, SLC25A45, UQCRFS1, POMC, IL15RA, PANK4, HEPACAM2, PTGDS, PCYT1A, NEK6, TM9SF4,
MED12L, ADAD2, ANXA5, PTGER1, KCNE2, SMAD6, FAM217B, CDH3, WNT8B, CTIF, DMWD, TSC22D1, RNF170, GLUL, NOTCH2, LRIG1, KLHL34, SNTB1, PPP4C, ICMT, PCNX3, C1QL2, CXCL6, B3GAT3, SGSM3,
TRIM28, LRRC36, LMTK1, UTS2B, HMGCS2, TAF15, PAPSS1, TMEM25, CDHR2, YWHAQ, CSDC2, CARS1, CSRP2, MKI67, GDF11, FLNB, PALM2AKAP2, MRPS22, BTD, PM20D2, OR52B4

Set: Claustrum
The one of the four basal ganglia in each cerebral hemisphere that consists of a thin lamina of gray matter between the lentiform nucleus and the insula. (BRENDA Tissue and Enzyme Source Ontology, BTO_0004292)
